microtubule plus-end directed mitotic chromosome migration (GO:0099606)
Homo sapiens, miEAA, GO Annotations indirect mature

microRNAs (2):
- hsa-miR-192-5p
- hsa-miR-215-5p
